# TG(18:1(9Z)/20:4(5Z,8Z,11Z,14Z)/20:1(11Z))

Organism: Homo sapiens
Source: Harmonizome dataset HMDB Metabolites of Enzymes
Set type: metabolite
Association: protein-metabolite associations by manual literature curation
Measurement: association by literature curation

Genes (34):
CEL APOB MGLL MOGAT1 DGAT2 CES1 PLB1 CPT2 CPT1A LIPE MOGAT3 LIPA APOA5 APOC3 APOE CETP APOA4 CPT1B P4HB CD36 PNPLA3 LIPG LIPC DGAT1 APOA1
PNLIPRP2 LPL MTTP PNPLA4 PNLIPRP1 SLC27A1 PNLIP LIPF MOGAT2

Link: http://www.hmdb.ca/metabolites/HMDB50082
